altered retinoid cycle metabolic pathway
Rattus norvegicus, Rat Genome Database Pathway Ontology annotations

Alteration in the retinoid cycle, or the visual cycle, have been associated with retinitis pigmentosa and a few other forms of photoreceptor degeneration.

Identifier: PW:0001498
Parent terms: is a retinoid cycle metabolic pathway; is a altered retinoid metabolic pathway
Evidence codes: ISO sequence orthology

Genes annotated directly (6):
- Abca4 (ATP binding cassette subfamily A member 4): ISO PMID:20212494
- Lrat (lecithin retinol acyltransferase): ISO PMID:20212494
- Rbp3 (retinol binding protein 3): ISO PMID:20212494
- Rdh12 (retinol dehydrogenase 12): ISO PMID:20212494
- Rlbp1 (retinaldehyde binding protein 1): ISO PMID:20212494
- Rpe65 (retinoid isomerohydrolase RPE65): ISO PMID:20212494
